microRNA set: TIRAP-dependent toll-like receptor 4 signaling pathway (GO:0035665)
Species: Mus musculus
Database: miEAA, GO Annotations indirect mature

microRNAs (12):
- mmu-miR-129-1-3p
- mmu-miR-129-2-3p
- mmu-miR-129-5p
- mmu-miR-1896
- mmu-miR-3064-5p
- mmu-miR-3085-3p
- mmu-miR-342-3p
- mmu-miR-433-3p
- mmu-miR-465a-5p
- mmu-miR-465b-5p
- mmu-miR-465c-5p
- mmu-miR-877-5p
